daunorubicin
Homo sapiens, DSigDB

Evidence: PubChem bioassay activity

Targets (22):
- HTT (huntingtin): Potency 2.2387 uM
- THRB (thyroid hormone receptor beta): Potency 11.2202 uM; Potency 22.3872 uM; Potency 31.6228 uM; Potency 44.6684 uM
- RGS12 (regulator of G protein signaling 12)
- CYP19A1 (cytochrome P450 family 19 subfamily A member 1): Potency 3.7578 uM
- TDP1 (tyrosyl-DNA phosphodiesterase 1): Potency 0.0211 uM; Potency 0.0237 uM; Potency 0.0266 uM; Potency 0.0376 uM
- USP1 (ubiquitin specific peptidase 1): Potency 39.8107 uM; Potency 44.6684 uM
- BLM (BLM RecQ like helicase): Potency 14.1254 uM; Potency 16.2313 uM; Potency 28.1838 uM
- GNAI1 (G protein subunit alpha i1)
- EHMT2 (euchromatic histone lysine methyltransferase 2): Potency 15.8489 uM
- NR3C1 (nuclear receptor subfamily 3 group C member 1): Ratio Potency (uM) 0.700369 uM
- PPARD (peroxisome proliferator activated receptor delta)
- MAPT (microtubule associated protein tau): Potency 4.4668 uM; Potency 5.0119 uM; Potency 25.1189 uM
- AR (androgen receptor): Ratio Potency (uM) 0.952052 uM; Potency 0.9521 uM; Potency 2.1314 uM; Potency 14.9601 uM
- CBFB (core-binding factor subunit beta): Potency 0.2512 uM
- NR1H4 (nuclear receptor subfamily 1 group H member 4): Potency 3.3489 uM
- ESR1 (estrogen receptor 1): Ratio Potency (uM) 0.476689 uM; Potency 0.4772 uM; Potency 0.5308 uM; Ratio Potency (uM) 7.56242 uM
- CYP1A2 (cytochrome P450 family 1 subfamily A member 2)
- POLK (DNA polymerase kappa): Potency 5.0119 uM; Potency 11.9173 uM
- STK33 (serine/threonine kinase 33)
- PPARG (peroxisome proliferator activated receptor gamma)
- VDR (vitamin D receptor)
- RUNX1 (RUNX family transcription factor 1): Potency 0.2512 uM
